Organism: Drosophila melanogaster
Source: Alliance of Genome Resources disease annotations
Further genes annotated only to more specific terms: 1761
Evidence codes: IEA electronic annotation

Associated genes (2):
- eg (eagle): implicated via orthology, IEA based on ESR1 (Hsa)
- beta4GalNAcTA (beta1,4-N-acetylgalactosaminyltransferase A): implicated via orthology, IEA based on B4galt1 (Mmu)

Disease: endocrine system disease
A disease of anatomical entity that is located in endocrine glands which secretes a type of hormone directly into the bloodstream to regulate the body.
Identifier: DOID:28
Synonyms: diseases of endocrine system; DISORDER OF ENDOCRINE SYSTEM; endocrine disease; endocrine diseases; endocrine system diseases
Parent terms: is a disease of anatomical entity
Child terms with annotated genes: autoimmune disease of endocrine system (152); endocrine-cerebro-osteodysplasia syndrome (1); alopecia, neurologic defects, and endocrinopathy syndrome (1); parathyroid gland disease (46); gonadal disease (442); pancreas disease (482); liver disease (876); thyroid gland disease (189); pituitary gland disease (72); thymus gland disease (6); Dwarfism (100); Endocrine Gland Neoplasms (711); Endocrine Bone Diseases (48); diabetes mellitus (740); adrenal gland disease (75)
